eosinophil, thymus
Homo sapiens, Human Reference Atlas ASCT+B tables

Located in: thymus trabecula; corticomedullary boundary of thymus; medulla of thymus
Organ: thymus
References: https://doi.org/10.1097/00000478-199003000-00010; Lee I, Yu E, Good RA, Ikehara S. Presence of eosinophilic precursors in the human thymus: evidence for intra-thymic differentiation of cells in eosinophilic lineage. Pathol Int. 1995 Sep;45(9):655-62. doi: 10.1111/j.1440-1827.1995.tb03518.x. PMID: 8548038.; https://doi.org/10.1111/j.1440-1827.1995.tb03518.x.; https://doi.org/10.2353/ajpath.2009.090015; https://doi.org/10.1111/j.1440-1827.1995.tb03518.x

Protein markers (3):
- CD33+
- Eosinophil Major Basic Protein+
- IDO+
